Phenotype: abnormal periosteum morphology
Species: Mus musculus
Database: Mouse Genome Informatics, Mammalian Phenotype annotations of single-gene genotypes
Description: any structural anomaly of the thick fibrous membrane that closely invests the entire surface of a bone except the articular cartilage at synovial joints
Identifier: MP:0010971
Parent terms: is a abnormal bone structure
Child terms with annotated genes: increased periosteum thickness (1)

Genes whose perturbation gives this phenotype (3):
- Xylt1 (xylosyltransferase 1): Xylt1<npo>/Xylt1<npo> PMID:24161523
- Smpd3 (sphingomyelin phosphodiesterase 3, neutral): Smpd3<fro>/Smpd3<fro> PMID:8456819
- hydro: hydro/? PMID:24227694

Further genes annotated to more specific terms (1):
- Chd7 (chromodomain helicase DNA binding protein 7)
